POU3F4 (Homo sapiens): relations recorded in curated interaction databases

POU3F4 interacts with HNRNPU (HPRD) [PMID 9105675]; POU3F1 (HPRD) [PMID 9105675]; POU3F2 (HPRD) [PMID 9105675]; POU3F3 (HPRD) [PMID 9105675].